# Dorsal Inhibitory Neuron 4, spinal cord

Organism: Homo sapiens
Source: Human Reference Atlas ASCT+B tables
Organ: spinal cord
References: https://doi.org/10.1016/j.neuron.2023.01.007

Gene markers (3):
ADARB2, CDHR3, NFATC1

Located in: lumbar spinal cord dorsal horn
